Transcription factor: HEY2 (hes related family bHLH transcription factor with YRPW motif 2)
Species: Homo sapiens
Database: ChEA3 tissue library, breast
Content: genes co-expressed with the factor in samples of this tissue

Co-expressed genes (300):
AC009313.2, PSMC1P9, AC005776.1, RP11-83A24.1, LRRCC1, TBC1D3E, RHPN2, ZNF827, ZNF560, RP11-374M1.9, RERGL, RP11-160N1.11, KCNH8, EVI5L, CTC-461H2.2, BRD4, RP11-589C21.2, MTND4P24, IQCN, HES4, RCN1P2, GUCY1A1, MEX3A, CTC-459F4.8, RP11-139K1.2,
PHF14, ANKRD18CP, DNAI3, RP11-567O18.1, SMARCA4, COBL, CEP131, RERG, CTD-2526L21.3, RB1CC1, LMX1B, SOX4, HIP1R, CHDH, RP11-496D1.2, BSPRY, RPL21P32, WNK2, DTNB, PTMAP1, ANKRD27, POLE, MTND5P11, GFRA1, GABRP,
SETDB1, RP1-85D24.2, KIT, ARHGEF19, RBM17P4, DUS1L, RP11-195B21.3, TM4SF1, BAHCC1, SYCP2, GRHL2, SYTL5, AC079355.1, PGBD5, AIF1L, TPD52L1, PTN, STRBP, AC104843.4, HOOK3, ETV6, GOLGA4, SUSD4, CHTF18, ANKRD36B,
FOXC1, RGS9BP, NINL, ANKRD36C, NRARP, RP13-638C3.6, PHB1P19, RP11-359P18.7, ADCY1, KRTCAP3, MBOAT1, FAHD2CP, CASP8AP2, CCDC57, NECAB1, PPM1H, TET1, CTC-471F3.5, AC159540.14, TTYH1, FZD9, EPCAM, B3GALNT1, MTCO1P12, CTD-2138O14.1,
TMEM64, ARID2, ANKRD26, SPDYE1, RP11-488L18.6, RPL9P29, GRHL1, MYEF2, ARHGEF10L, MUC5B, CC2D1A, SOX10, SCRIB, NFIB, PHIP, EMP2, BAZ2B, DIP2C, MAZ, PAGR1, PKP4, ZNF732, GOLGA2, ZNF768, NCOA1,
CRABP1, H3C7, FZD7, ZNRF1, SOBP, MTRNR2L12, STARD10, SP1, FBRSL1, PDLIM3, NOTCH3, H1-3, SMIM14, FAAP100, CTPS2, RP11-60E8.4, C1orf198, DBNDD1, ISOC1, TGS1, KIF22, INSR, THEM6, FNBP1L, EPHB3,
OR7E128P, NRIP1, RASGRP1, AC093162.3, C1orf226, NDRG2, MTND2P13, BARX2, ELOBP4, ANKRD36, ZMYND11, USP36, EYA2, SHANK2, UPK3BL1, GTF3C2, RSBN1L, RP11-359P18.1, PODXL2, CCDC154, PLCB1, RCOR2, BRINP2, PGLYRP2, NDUFA9P1,
CHD7, HORMAD1, ZNF292, RALGPS1, DDHD2, ARID4B, CSPP1, EIF4B, UGDH, MTCO1P40, CTBP2, TPR, NUCKS1, CDKN1B, AFDN, TMPRSS2, TRBV6-9, KRCC1, RNF169, CCDC159, AKAP9, KRT8P39, DOCK3, ICA1, ZNF687,
PTBP3, ELOCP29, KRTAP5-10, SUDS3, AC013410.2, LARGE1, NBPF19, AKAP8L, CBX5, ZNF711, ZNF821, ZNF93, AC004980.10, GTF3C5, HGS, ZNF33B, AARD, FANCD2, SLC25A10, NME4, TDRKH, FAM120AOS, SLC12A1, CGN, TMEM63A,
PDK3, EHMT2, CCL28, DSCAM, SPIDR, TCF7L1, RP11-551L14.8, OXR1, VPS72, ASH1L, KMT5B, H4C4, MACROD1, NET1, MAGI1, TFAP2C, GREB1, AKR1E2, ZNF48, ILF2, U2SURP, ADGRL1, BOD1L1, ZNF469, BPTF,
REPS1, CASTOR3P, TRIM2, RIF1, TMEM183A, ESRP1, SCAF11, GPSM1, PPAN, TTC3, RABGAP1, RP11-162G10.1, CXXC5, POGZ, PLEKHB1, ZNF358, IDH2, MREG, CCDC18, ATAD2B, H2BC10, GNA14, RP11-178C3.8, CLPSL2, ZNRF2P3,
DDX11, NKTR, TLCD4, H2AC8, HDHD3, RP1-308E4.1, SBK1, PI4KB, TBX2, NPY5R, CHKA, BCLAF1, DYNC2I2, RP11-253I19.4, TAF6L, SFSWAP, TUBA5P, AKAP8, LRP6, PPM1D, OSR2, TUBD1, ZNF148, FNDC10, RP11-206P5.1
